Relations of Homo sapiens HHATL in MSigDB transcription factor motif sets, through Pathway Commons

HHATL has its expression controlled by ESRRA; HOXA4; IRF7; JUN; MAF; MECOM; MYOD1; PAX4; REPIN1; REST; SF1; STAT5B.